Organism: Homo sapiens
Source: Harmonizome dataset GeneRIF Biological Term Annotations
Set type: biological term
Association: gene-biological term associations from literature-supported statements describing functions of genes
Measurement: association by literature curation

Genes (21):
- GRK2 (G protein-coupled receptor kinase 2)
- ADRB2 (adrenoceptor beta 2)
- CXCL12 (C-X-C motif chemokine ligand 12)
- RALGDS (ral guanine nucleotide dissociation stimulator)
- PIK3CG (phosphatidylinositol-4,5-bisphosphate 3-kinase catalytic subunit gamma)
- PIK3CD (phosphatidylinositol-4,5-bisphosphate 3-kinase catalytic subunit delta)
- PIK3R6 (phosphoinositide-3-kinase regulatory subunit 6)
- RAF1 (Raf-1 proto-oncogene, serine/threonine kinase)
- ADRB1 (adrenoceptor beta 1)
- CEBPE (CCAAT enhancer binding protein epsilon)
- KRAS (KRas proto-oncogene, GTPase)
- PIK3CA (phosphatidylinositol-4,5-bisphosphate 3-kinase catalytic subunit alpha)
- AKT1 (AKT serine/threonine kinase 1)
- PIK3R5 (phosphoinositide-3-kinase regulatory subunit 5)
- PDE3A (phosphodiesterase 3A)
- TNF (tumor necrosis factor)
- NCF1 (neutrophil cytosolic factor 1)
- CXCR3 (C-X-C motif chemokine receptor 3)
- GNB3 (G protein subunit beta 3)
- PRKCA (protein kinase C alpha)
- P2RY12 (purinergic receptor P2Y12)

Set: pi3kgamma
